gga-miR-7483-5p
Gallus gallus, miRDB v6.0

Method: targets predicted by MirTarget, scored from 50 to 100; a score above 80 is most likely real

Predicted targets, score 80 to 90 (21):
- NCOA3 (nuclear receptor coactivator 3)
- ENTREP2 (endosomal transmembrane epsin interactor 2)
- XKR6 (XK related 6)
- RTN1 (reticulon 1)
- RAD51B (RAD51 paralog B)
- SPEF2 (sperm flagellar 2)
- ANKHD1 (ankyrin repeat and KH domain containing 1)
- PDE4D (phosphodiesterase 4D)
- DCAF4L2 (DDB1 and CUL4 associated factor 4 like 2)
- CLTC (clathrin heavy chain)
- CBP7C1 (corneous beta protein family 7 subfamily C member 1)
- FLRT2 (fibronectin leucine rich transmembrane protein 2)
- NME7 (NME/NM23 family member 7)
- PPP4R2 (protein phosphatase 4 regulatory subunit 2)
- SKIL (SKI like proto-oncogene)
- TMEM18 (transmembrane protein 18)
- SUZ12 (SUZ12 polycomb repressive complex 2 subunit)
- UBAP1L (ubiquitin associated protein 1 like)
- VAT1 (vesicle amine transport 1)
- ADGRB3 (adhesion G protein-coupled receptor B3)
- TMEM86A (transmembrane protein 86A)

Predicted targets, score 90 to 100 (8):
- ABHD13 (abhydrolase domain containing 13)
- AGRN (agrin)
- JAG1 (jagged canonical Notch ligand 1)
- LY96 (lymphocyte antigen 96)
- PHAX (phosphorylated adaptor for RNA export)
- RNF169 (ring finger protein 169)
- SH3D19 (SH3 domain containing 19)
- TMEM161B (transmembrane protein 161B)

Transcript models since retired from RefSeq, score 80 or more (22):
- XM_015273531
- XM_015296699
- XM_015292129
- XM_015293515
- XM_015293512
- XM_004947055
- XM_015296697
- XM_015292070
- XM_015293516
- XM_015296719
- XM_015280497
- XM_015273506
- XM_015293514
- XM_015293517
- XM_015276666
- XM_015296696
- XM_015277592
- XM_015281303
- XM_004937253
- XM_015293511
- XM_015296698
- XM_015293513
